GO Biological Process Annotations 2025
Organism: Homo sapiens
Source: Harmonizome
curated annotations of genes with biological processes

muscle organ morphogenesis: MYL11, TBX1
  The process in which the anatomical structures of muscle are generated and organized. (Gene Ontology, GO_0048644)
negative regulation of vesicle fusion: ANKRD27, PRRT2
  Any process that stops, prevents, or reduces the frequency, rate or extent of vesicle fusion. (Gene Ontology, GO_0031339)
regulation of astrocyte activation: IL6, LDLR, NR1D1, TREM2, TTBK1
pentitol catabolic process: SORD
  The chemical reactions and pathways resulting in the breakdown of pentitols, any alditol with a chain of five carbon atoms in the molecule. (Gene Ontology, GO_0019527)
gonadotropin secretion: GNRHR, NIBAN2, TBX3
  The regulated release of a gonadotropin, any hormone that stimulates the gonads, especially follicle-stimulating hormone and luteinizing hormone. (Gene Ontology, GO_0032274)
neural plate regionalization: CELSR2, NOG, TBX18
  The pattern specification process that results in the subdivision of an axis or axes of the neural plate in space to define an area or volume in which specific patterns of cell differentiation will take place or in which cells interpret a specific environment. (Gene Ontology, GO_0060897)
negative regulation of lipoprotein lipid oxidation: APOD
  Any process that decreases the rate, frequency or extent of lipoprotein lipid oxidation. Lipoprotein lipid oxidation is the modification of a lipoprotein by oxidation of the lipid group. (Gene Ontology, GO_0060588)
intracellular amino acid homeostasis: GLS2, KCTD7, SLC38A3, SLC66A1, TPP2
positive regulation of relaxation of muscle: CHGA, HRC
  Any process that activates or increases the frequency, rate or extent of relaxation of muscle. (Gene Ontology, GO_1901079)
negative regulation of myofibroblast differentiation: PDCD4, RB1, TSKU
calcitriol biosynthetic process from calciol: CYP27A1, CYP27B1, CYP2R1
  Conversion of vitamin D3 from its largely inactive form (calciol, also called cholecalciferol) into a hormonally active form (calcitriol). Conversion requires 25-hydroxylation of calciol in the liver to form calcidiol, and subsequent 1,alpha-hydroxylation of calcidiol in the kidney to form calcitriol. (Gene Ontology, GO_0036378)
UMP metabolic process: UMPS
  The chemical reactions and pathways involving UMP, uridine monophosphate. (Gene Ontology, GO_0046049)
cardiac muscle thin filament assembly: NEB, NEBL, NOL6
  The aggregation, arrangement and bonding together of proteins to form the actin-based thin filaments of myofibrils in cardiac muscle. (Gene Ontology, GO_0071691)
hemidesmosome assembly: COL17A1, DST, ITGB4, LAMC1, PLEC
  Assembly of hemidesmosomes, integrin-containing protein complexes that bind to laminin in the basal lamina. Hemidesmosomes form the contact between the basal surface of epithelial cells and the underlying basal lamina. (Gene Ontology, GO_0031581)
regulation of Kit signaling pathway: SH2B3
  Any process that modulates the frequency, rate or extent of Kit signaling pathway. (Gene Ontology, GO_1900234)
cellular response to lipid hydroperoxide: MGST1
  Any process that results in a change in state or activity of a cell (in terms of movement, secretion, enzyme production, gene expression, etc.) as a result of a lipid hydroperoxide stimulus. Lipid hydroperoxide is the highly reactive primary oxygenated products of polyunsaturated fatty acids. (Gene Ontology, GO_0071449)
positive regulation of miRNA catabolic process: LIN28B, PNPT1, ZC3H12A, ZSWIM8
  Any process that activates or increases the frequency, rate or extent of miRNA catabolic process. (Gene Ontology, GO_2000627)
D-amino acid metabolic process: DAO, DAOA, DDO, SRR
  The chemical reactions and pathways involving D-amino acids, the D-enantiomers of amino acids. (Gene Ontology, GO_0046416)
trehalose metabolic process: TREH
  The chemical reactions and pathways involving trehalose, a disaccharide isomeric with sucrose and obtained from certain lichens and fungi. (Gene Ontology, GO_0005991)
response to follicle-stimulating hormone: FSHR, NOTCH1, TGFBR3
  Any process that results in a change in state or activity of a cell or an organism (in terms of movement, secretion, enzyme production, gene expression, etc.) as a result of a follicle-stimulating hormone stimulus. (Gene Ontology, GO_0032354)
mannoprotein metabolic process: EDEM1, EDEM2, EDEM3, MAN1B1
gamma-aminobutyric acid receptor clustering: GPHN, LHFPL3, NRXN1, SHISA7
negative regulation of vascular wound healing: ALOX5, SERPINE1, SLC12A2, TNF
  Any process that decreases the rate, frequency, or extent of blood vessel formation when new vessels emerge from the proliferation of pre-existing blood vessels and contribute to the series of events that restore integrity to damaged vasculature. (Gene Ontology, GO_0061044)
dCTP metabolic process: DCTPP1
ketone body biosynthetic process: AACS, ACSS3, HMGCL, HMGCLL1, HMGCS2
  The chemical reactions and pathways resulting in the formation of ketone bodies, any one of the three substances: acetoacetate, D-3-hydroxybutyrate (beta-hydroxybutyrate) or acetone. Biosynthesis involves the formation of hydroxymethylglutaryl-CoA, which is cleaved to acetate and acetyl-CoA. (Gene Ontology, GO_0046951)
regulation of somatostatin secretion: FFAR4, SCT
  Any process that modulates the rate, frequency, extent of the regulated release of somatostatin from secretory granules in the D cells of the pancreas. (Gene Ontology, GO_0090273)
cellular response to arachidonate: KCNK10, KCNK2, KCNK4
cytoskeletal rearrangement involved in phagocytosis, engulfment: TIMD4
positive regulation of phospholipid metabolic process: APOC2, CHORDC1, FABP3, SPATA18, XBP1
  Any process that activates or increases the frequency, rate or extent of phospholipid metabolic process. (Gene Ontology, GO_1903727)
postsynaptic neurotransmitter receptor diffusion trapping: CACNG2, CACNG3, CACNG4, CACNG5, CACNG7, CACNG8
